Curated Gene Ontology annotations of one organism
Evidence codes: ISS sequence or structural similarity

extracellular region (cellular component, GO:0005576)
- G (Major surface glycoprotein G): located in, ISS

host cell plasma membrane (cellular component, GO:0020002)
- G: located in, ISS

virion membrane (cellular component, GO:0055036)
- G: located in, ISS

Organism: Human respiratory syncytial virus (strain RSB5857)
